# apolipoprotein A-I receptor binding (GO:0034191)

Organism: Homo sapiens
Source: miEAA, GO Annotations indirect mature

microRNAs (108):
hsa-miR-1-3p, hsa-miR-106b-5p, hsa-miR-107, hsa-miR-1178-5p, hsa-miR-1207-3p, hsa-miR-122b-3p, hsa-miR-1249-3p, hsa-miR-1249-5p, hsa-miR-1289, hsa-miR-1292-3p, hsa-miR-1295b-5p, hsa-miR-1305, hsa-miR-1321, hsa-miR-133a-3p, hsa-miR-133b, hsa-miR-1343-5p, hsa-miR-135a-5p, hsa-miR-135b-5p, hsa-miR-136-5p, hsa-miR-137-3p, hsa-miR-149-3p, hsa-miR-181d-3p, hsa-miR-185-5p, hsa-miR-1912-3p, hsa-miR-194-3p,
hsa-miR-195-5p, hsa-miR-204-5p, hsa-miR-20a-3p, hsa-miR-21-3p, hsa-miR-216a-5p, hsa-miR-224-5p, hsa-miR-27a-5p, hsa-miR-29a-3p, hsa-miR-29b-3p, hsa-miR-29c-3p, hsa-miR-30c-5p, hsa-miR-3130-5p, hsa-miR-3135b, hsa-miR-3150a-3p, hsa-miR-3158-5p, hsa-miR-3175, hsa-miR-3179, hsa-miR-3198, hsa-miR-3202, hsa-miR-320e, hsa-miR-329-3p, hsa-miR-330-3p, hsa-miR-335-5p, hsa-miR-3616-3p, hsa-miR-362-3p,
hsa-miR-3663-3p, hsa-miR-3679-3p, hsa-miR-375-3p, hsa-miR-378g, hsa-miR-3914, hsa-miR-4287, hsa-miR-4294, hsa-miR-4309, hsa-miR-431-5p, hsa-miR-4436b-3p, hsa-miR-4482-5p, hsa-miR-4510, hsa-miR-4632-5p, hsa-miR-4667-5p, hsa-miR-4685-3p, hsa-miR-4697-3p, hsa-miR-4700-5p, hsa-miR-4728-5p, hsa-miR-4731-5p, hsa-miR-4739, hsa-miR-4740-3p, hsa-miR-4747-5p, hsa-miR-4756-5p, hsa-miR-484, hsa-miR-5088-3p,
hsa-miR-5196-5p, hsa-miR-558, hsa-miR-5693, hsa-miR-608, hsa-miR-6127, hsa-miR-6129, hsa-miR-6130, hsa-miR-6133, hsa-miR-6134, hsa-miR-615-3p, hsa-miR-627-3p, hsa-miR-642a-3p, hsa-miR-642b-3p, hsa-miR-660-5p, hsa-miR-6722-5p, hsa-miR-6730-3p, hsa-miR-6734-3p, hsa-miR-6735-5p, hsa-miR-6763-5p, hsa-miR-6785-5p, hsa-miR-6797-5p, hsa-miR-6825-5p, hsa-miR-6869-5p, hsa-miR-6879-5p, hsa-miR-6883-5p,
hsa-miR-6887-3p, hsa-miR-7-5p, hsa-miR-7843-5p, hsa-miR-7854-3p, hsa-miR-8089, hsa-miR-924, hsa-miR-93-3p, hsa-miR-939-5p
